Organism: Caenorhabditis elegans
Source: WormEnrichr library GO Cellular Component AutoRIF Predicted zscore
Set type: genes predicted for the term from their co-expression with genes already linked to it

Genes (200):
acs-13, ama-1, ani-1, apc-17, apr-1, arid-1, athp-1, athp-2, attf-3, B0511.12, bltp-2, C01F1.6, C27D9.1, C32D5.10, C50B6.3, C50E3.5, C50F2.2, cbd-1, ccr-4, cdc-25.1, cdc-48.1, ced-3, cgh-1, cnk-1, cpb-3,
cpg-1, crml-1, cye-1, D1044.6, daf-18, deps-1, dna-2, dock-11, dog-1, drp-1, efa-6, egg-6, emb-5, ergo-1, F13B12.6, F19B10.5, F23D12.2, F26F2.7, F26G1.1, F31F6.1, F31F6.2, F31F6.3, F33E11.3, F41H10.3, F45F2.10,
F46B6.5, F56C9.10, gla-3, gld-1, gld-3, gld-4, glp-1, gls-1, gsox-1, H04D03.2, hcp-1, him-1, hmp-2, hpo-40, hrde-1, hrpu-1, hsr-9, icp-1, ifet-1, ima-2, imb-2, imb-3, inpp-4B, isw-1, K09E3.7,
K12D12.5, kin-4, klp-19, larp-5, lat-1, let-711, let-99, lex-1, lin-36, lotr-1, M106.2, maco-1, maph-1.2, mask-1, mcd-1, mcm-2, meg-1, meg-2, meg-4, mel-28, mes-4, mex-1, mex-5, mip-2, mre-11,
mrp-4, mrp-7, mtm-3, mut-7, nefr-1, nemp-1, nos-1, nos-3, npp-10, npp-14, npp-3, npp-7, npp-8, npp-9, ntl-2.2, oops-1, orc-1, par-3, par-4, pgap-1, pig-1, plk-1, pod-1, pold-1, pole-1,
ppm-1.D, pqn-20, pqn-59, ptc-1, puf-10, puf-11, puf-3, puf-5, puf-6, pup-2, R10E4.11, rbm-26, rcor-1, rga-3, rict-1, rme-2, rmh-1, rnp-8, rpn-1, rsa-2, samp-1, sas-1, scc-1, scc-2, scc-3,
sel-5, sep-1, set-9, smc-3, smc-4, smc-6, snrp-200, spn-4, sqv-5, srgp-1, sumv-1, sup-17, sur-2, T07C4.3, T19B4.5, taf-6.2, tbc-20, tim-1, tlk-1, top-2, trcs-2, tsct-2, uba-1, ubr-5, ulp-2,
unc-40, unc-71, usip-1, vab-1, W04A8.6, W06B4.1, wago-1, wdr-5.3, wee-1.3, xnd-1, xpo-1, Y41D4B.4, Y48G1C.8, Y53F4B.9, Y56A3A.16, Y57A10A.31, Y65A5A.2, Y77E11A.7, zif-1, ZK524.4, ZK688.5, ztf-20, zwl-1, zyg-12, zyg-9

Gene list: cortical cytoskeleton (GO:0030863)
